# regulation of extracellular matrix organization

Organism: Homo sapiens
Source: Gene Ontology annotations
Aspect: biological process
Evidence codes: IBA biological aspect of ancestor; IDA direct assay; IEA electronic annotation; IMP mutant phenotype; ISS sequence or structural similarity

Any process that modulates the frequency, rate or extent of extracellular matrix organization.

Genes annotated directly (8):
- ANGPTL7 (angiopoietin like 7): involved in, IMP PMID:21199193; IBA
- AXIN2 (axin 2): involved in, ISS (part of mitral valve morphogenesis; part of aortic valve morphogenesis)
- LRP1 (LDL receptor related protein 1): acts upstream of, IMP (occurs in vascular associated smooth muscle cell) PMID:26781079
- MIR21 (microRNA 21): acts upstream of, IDA (part of positive regulation of cell migration) PMID:18591254
- PRDM5 (PR/SET domain 5): involved in, IMP (occurs in fibroblast; occurs in cornea) PMID:21664999
- RECK (reversion inducing cysteine rich protein with kazal motifs): involved in, IMP (part of negative regulation of cell migration) PMID:18591254; IEA
- SLC2A10 (solute carrier family 2 member 10): acts upstream of or within, IMP PMID:26376865
- ZNF469 (zinc finger protein 469): involved in, IMP (occurs in fibroblast; occurs in cornea) PMID:21664999

Further genes annotated to more specific terms (69):
ABL1, ADTRP, AEBP1, AGT, BMP2, CARMIL2, CFLAR, CHADL, CLASP1, CLASP2, COLGALT1, CST3, DDR1, DDR2, DPP4, EFEMP2, EMILIN1, FAP, FGFR4, FSCN1, GDPD2, HAS2, HPSE, IER3IP1, IL6,
LAMA1, LAMA2, LAMB1, LAMB2, LAMC1, MELTF, MIR145, MIR18A, MIR195, MIR19A, MIR19B1, MIR205, MIR24-1, MIR27B, MIR29B1, MIR29C, MIR483, MIR9-1, MIR92A1, MIR98, NDRG4, NID1, NOTCH1, PDPN, PLAU,
PLAUR, POPDC1, PPARG, RB1, RGCC, RIC1, RUNX1, SMAD3, SMAD4, STAT3, TGFB1, TGFB2, TGFBR1, TGFBR3, TIE1, TIMP3, TNFRSF1A, TNFRSF1B, TNXB

Identifier: GO:1903053
Synonyms: regulation of extracellular matrix organisation
Parent terms: is a regulation of cellular component organization
Regulates: regulates extracellular matrix organization
Child terms with annotated genes: regulation of extracellular matrix constituent secretion (8); regulation of extracellular matrix disassembly (30); regulation of basement membrane organization (6); regulation of extracellular matrix assembly (23); negative regulation of extracellular matrix organization (27); positive regulation of extracellular matrix organization (33); regulation of collagen fibril organization (8)
